Organism: Rattus norvegicus
Source: Gene Ontology annotations
Aspect: biological process
Evidence codes: IEP expression pattern

Genes annotated directly (1):
- Grin2b (glutamate ionotropic receptor NMDA type subunit 2B): involved in, IEP PMID:17428633

GO term: cellular response to magnesium starvation
Any process that results in a change in state or activity of a cell (in terms of movement, secretion, enzyme production, gene expression, etc.) as a result of deprivation of magnesium.
Identifier: GO:0010350
Parent terms: is a cellular response to starvation
